Gene list: T-Cell Maturation (Hypothesis)
Species: Homo sapiens
Database: Enrichr library Elsevier Pathway Collection
Set type: genes taking part in a curated pathway
Resource: http://www.transgene.ru/disease-pathways/

Genes (68):
BAD, MAPK14, TRAF5, SOS1, HDAC2, IL7R, CASP8, NFATC1, MAP2K1, CXCL8, TP53, RAG1, STAT5A, IKZF1, CD40LG, MAP2K2, TCF3, MAPK1, ZAP70, TNF, PLCG1, IL2RB, TRBC2, CD8A, HIF1A,
LCK, IL2, CD4, MCL1, JAK3, CD247, MEF2D, ITPR1, MYC, RAG2, IL13, RAF1, CD40, CDK6, CHD4, STAT3, JAK1, TRAF6, IL2RG, AKT1, FCER1G, IL6, GATA3, TRAF2, CD3E,
BCL2, SHC1, CXCR4, TRB, MAP3K1, IL2RA, IL7, NOTCH1, CD3G, LAT, CD3D, IL4, PDPK1, FOXP3, TRAC, GRB2, IL3, MAPK3
